Gene set: Calpeptin Down SARS CoV 2 Sample3 Set4
Species: Homo sapiens
Database: Enrichr library Enrichr Users Contributed Lists 2020
Set type: gene lists contributed by users
Resource: https://maayanlab.cloud/Enrichr

Up-regulated or higher (41):
CASP1 CCL5 CEACAM1 CEACAM5 CEACAM6 CEACAM7 CXCL10 CXCL11 DHX58 GBP1 GBP2 GBP3 GBP5 IDO1 IFI35 IFIT2 IFITM1 IFITM2 IFITM3 LGALS9 LGALS9B LGALS9C LRP2 OASL PPM1K
PSG1 PSG3 PSG4 PSG6 PSG7 PSG8 PSG9 RASGRP3 RBM43 RTP4 THEMIS2 TLR3 TMEM140 TNFSF10 TRANK1 VCAM1
